GO term: malate transmembrane transport
Species: Rattus norvegicus
Database: Gene Ontology annotations
Description: A process in which a malate ion is transported across a membrane.
Identifier: GO:0071423
Synonyms: malate membrane transport; transmembrane malate transport
Parent terms: is a malate transport; is a carboxylic acid transmembrane transport
Aspect: biological process
Evidence codes: IBA biological aspect of ancestor; IEA electronic annotation

Genes annotated directly (3):
- Slc25a10 (solute carrier family 25 member 10): involved in, IBA
- Slc25a11 (solute carrier family 25 member 11): involved in, IEA
- Ucp2 (uncoupling protein 2): involved in, IEA
